Organism: Homo sapiens
Source: miEAA, GO Annotations indirect mature

microRNAs (53):
hsa-miR-1226-3p, hsa-miR-92a-3p, hsa-miR-15a-5p, hsa-miR-4524b-5p, hsa-miR-26a-5p, hsa-miR-766-3p, hsa-miR-4801, hsa-miR-550b-2-5p, hsa-miR-99b-5p, hsa-miR-4733-3p, hsa-miR-410-3p, hsa-miR-1270, hsa-miR-6083, hsa-miR-6838-5p, hsa-miR-16-5p, hsa-miR-8485, hsa-miR-620, hsa-miR-4789-3p, hsa-miR-603, hsa-miR-24-3p, hsa-miR-505-3p, hsa-miR-329-3p, hsa-miR-197-3p, hsa-miR-646, hsa-miR-383-3p,
hsa-miR-362-3p, hsa-miR-1227-3p, hsa-miR-4524a-5p, hsa-miR-7703, hsa-miR-425-3p, hsa-miR-190a-3p, hsa-miR-4531, hsa-miR-513b-3p, hsa-miR-26b-5p, hsa-miR-19a-3p, hsa-miR-139-3p, hsa-miR-497-5p, hsa-miR-4672, hsa-miR-4793-3p, hsa-miR-3941, hsa-miR-466, hsa-miR-195-5p, hsa-miR-15b-5p, hsa-miR-323a-3p, hsa-miR-6507-5p, hsa-miR-424-5p, hsa-miR-4731-3p, hsa-miR-4252, hsa-miR-193b-3p, hsa-miR-503-5p,
hsa-miR-508-5p, hsa-miR-6074, hsa-miR-19b-3p

microRNA set: histone H3T11 kinase activity (GO:0035402)
